negative regulation of antimicrobial peptide production (GO:0002785)
Drosophila melanogaster, FlyEnrichr library GO Biological Process GeneRIF Predicted zscore

Set type: genes predicted for the term from their co-expression with genes already linked to it

Genes (67):
betaTub97EF peb modSP PGRP-LB Dif PGRP-SD tsl Thor svp DptA PKD wdp Ssk Lip4 v PGRP-LC Sox21a Rab9 Indy pyd3 foxo AttA fon Spn42Da Ets21C
AkhR Gba1b Esyt2 mxt Iris CrzR Acsl Spn42Dd IP3K2 Zip89B fbl Idgf2 Rim2 dsb mew Tep4 LamC Lapsyn Rel gzl Lpin pug ALiX vri nec
PGRP-LA Mob2 eas whd Nha2 Gk1 Dad DNaseII Oda puc SPE ltl PGRP-LF Mmp1 Fmo-2 GNBP3 scb
